U2AF1L4 (Homo sapiens): relations recorded in MSigDB transcription factor motif sets

U2AF1L4 has its expression controlled by ATF1; ATF2; CREB1; E4F1; GABPA; GABPB1; GABPB2; GATA3; HNF4A; HSF1; KLF12; NR2F2; NR3C1; NRF1; PITX2; SREBF1; SRF.